Gene list: TBKBP1
Species: Homo sapiens
Database: Harmonizome dataset Pathway Commons Protein-Protein Interactions
Description: TBK1 binding protein 1. TBKBP1 is an adaptor protein that binds to TBK1 (MIM 604834) and is part of the interaction network in the TNF (MIM 191160)/NFKB (see MIM 164011) pathway (Bouwmeester et al., 2004 [PubMed 14743216]).[supplied by OMIM, Mar 2008] (NCBI Entrez Gene Database, 9755)
Link: http://www.ncbi.nlm.nih.gov/gene/9755
Set type: interacting protein
Association: protein-protein associations from low-throughput or high-throughput protein-protein interaction data
Measurement: association by data aggregation

Genes (659):
AAK1, ABCD3, ABL1, ABL2, ABRAXAS2, ACACA, ACACB, ACAD11, ACOX1, ACOX3, ACTB, ACTN4, ACVR1, ACVR1B, ACVR2B, ADAM28, ADCK1, ADK, AFF4, AGO2, AHNAK, AIMP1, AIMP2, ALB, ALDH3A2,
ALDOA, ALK, ALPK3, ALYREF, AMOT, AMOTL1, ANAPC1, ANAPC5, ANAPC7, ANKRD28, ANKRD44, ANP32A, ANXA1, ANXA2, AP2A1, AP2B1, AP2M1, APBA3, APC, ARAF, ARFGEF2, ARG1, ARHGEF2, ASAH1, ATAD3B,
ATF2, ATG9A, ATP2A2, ATP5F1A, ATP5F1B, ATP5F1C, AURKA, AURKB, AXL, AZI2, BCAP31, BMP2K, BMPR1A, BRAF, BRD3, BTK, C2CD5, CAD, CALCOCO2, CALR, CAMK1D, CAMK2B, CAMK2D, CAMK2G, CAMKK2,
CAPRIN1, CAT, CAVIN1, CCDC191, CCDC85C, CCNH, CCP110, CCT2, CCT3, CCT4, CCT6A, CCT7, CDC37, CDC42BPG, CDK1, CDK12, CDK2, CDK3, CDK5, CDK7, CDK9, CEP192, CEP250, CEP72, CEP85,
CGN, CHLSN, CHMP2A, CKAP4, CLK1, CLTC, CNTROB, COPA, COPB1, COPB2, COPE, COQ8A, CPAP, CPVL, CSE1L, CSK, CSNK1A1, CSNK1D, CSNK1E, CSNK1G3, CSNK2A1, CSNK2A2, CSNK2B, CSPP1, CTNNB1,
CYLD, DARS1, DCD, DCK, DCTPP1, DDB1, DDOST, DDR1, DDX20, DDX21, DDX5, DHX15, DHX9, DLAT, DLST, DNAJB1, DNAJC13, DOK1, DOK2, DSC1, DSG1, DSP, DYNC1H1, DYNC1I2, DYNC1LI1,
DYNC1LI2, DYNLL1, DYRK1A, ECPAS, EEF1D, EEF1G, EEF2, EFTUD2, EIF2AK1, EIF2AK4, EIF3A, EIF3B, EIF3C, EIF3D, EIF3E, EIF3G, EIF3H, EIF3I, EIF3J, EIF3L, EIF4ENIF1, EIF4G1, ELAVL1, ENO1, ENTR1,
EPHA2, EPHB1, EPHB2, EPHB4, EPPK1, EPRS1, EPS8, EWSR1, EXOSC10, EZR, FAM120A, FAM193A, FASN, FBF1, FBXO22, FER, FGFR1, FLG2, FLII, FLNA, FLNB, FMR1, FRYL, FUBP3, FUS,
FXR2, FYN, G3BP1, GAK, GANAB, GAPDH, GAPVD1, GCN1, GEMIN4, GEMIN5, GFPT1, GIGYF1, GNL3, GOLGB1, GPRC5A, GRAMD1A, GRIP1, GRWD1, GSK3A, GSK3B, GSN, GTF2I, GYS1, H4C6, HACD3,
HCK, HDAC6, HECTD1, HIPK1, HMGB1, HMMR, HNRNPA1, HNRNPA2B1, HNRNPA3, HNRNPC, HNRNPD, HNRNPF, HNRNPH1, HNRNPK, HNRNPL, HNRNPM, HNRNPR, HNRNPU, HRNR, HSD17B4, HSP90AA1, HSP90AB1, HSP90B1, HSPA1B, HSPA4,
HSPA5, HSPA8, HSPA9, HSPB1, HSPD1, HSPH1, IARS1, IDS, IGF2BP1, IGF2BP3, IKBKE, ILF2, ILF3, INPPL1, IPO7, IQGAP1, IRAK1, IRF3, JAK1, JAK2, JCAD, JUP, KARS1, KIAA1549, KIAA1671,
KIT, KPNB1, KRI1, KRT1, KRT10, KRT13, KRT14, KRT15, KRT16, KRT17, KRT18, KRT19, KRT2, KRT4, KRT5, KRT6A, KRT6B, KRT7, KRT77, KRT78, KRT8, KRT80, KRT9, KTN1, LAMB2,
LARP1, LARP4B, LARS1, LATS2, LETM1, LGALS3BP, LIMA1, LIMD1, LIMK1, LIMK2, LIN7C, LSM14A, LYN, LYZ, LZTS2, MAGED1, MAGI1, MAP1B, MAP2K2, MAP3K1, MAP3K11, MAP3K2, MAP3K3, MAP3K4, MAP4K2,
MAP4K3, MAP4K5, MAPK1, MAPK14, MAPK3, MAPK6, MAPK8, MAPK9, MARK2, MARK3, MARK4, MARS1, MAVS, MDN1, MELK, MERTK, MIB1, MIPOL1, MLEC, MLLT1, MNAT1, MOB1A, MPDZ, MPHOSPH9, MRE11,
MSH6, MST1R, MTMR3, MTPAP, MVP, MYH9, MYL6, NAP1L1, NAT10, NCK2, NCKAP5L, NEK11, NEK4, NEK9, NFATC4, NIN, NINL, NLK, NME7, NONO, NOP2, NOTCH1, NOTCH2, NPM1, NQO2,
NSUN2, NTRK1, NUAK1, NUCLEOLIN, NUMA1, OBSL1, OFD1, OPTN, PABPC1, PABPC4, PAK4, PALS1, PARD3, PATJ, PDE4A, PDHA1, PDIA4, PDPK1, PDZD11, PHB1, PHLDB2, PIGK, PIM1, PIP4K2C, PKM,
PKMYT1, PKN1, PKN2, PKN3, PKP4, PLEC, PLEKHA1, PLEKHA5, PLEKHA7, PLEKHG1, PLK4, POLR1A, POLR1C, PPIA, PPL, PPP1R13B, PPP1R9A, PPP1R9B, PPP6C, PPP6R1, PPP6R2, PRDX1, PRKAA1, PRKAA2, PRKAB1,
PRKAB2, PRKACA, PRKAG1, PRKAG2, PRKCA, PRKCB, PRKCD, PRKCQ, PRKCSH, PRKD2, PRKDC, PRMT1, PRPF19, PRPF6, PRPF8, PRRC2A, PSMA2, PSMA4, PSMA6, PSMA7, PSMB1, PSMB4, PSMC1, PSMC2, PSMC3,
PSMC4, PSMC5, PSMC6, PSMD1, PSMD11, PSMD12, PSMD13, PSMD2, PSMD3, PSMD4, PTK2, PTK2B, PTPN13, PTPN14, PTPN18, PUF60, QARS, RACK1, RAD21, RADIL, RAN, RANBP2, RANGAP1, RARS1, RASSF8,
RB1CC1, RBBP5, RBBP7, RBM15, RCN2, RIPK2, RPL10, RPL10A, RPL11, RPL12, RPL13, RPL13A, RPL14, RPL15, RPL17, RPL18, RPL18A, RPL19, RPL22, RPL23, RPL23A, RPL24, RPL27, RPL27A, RPL3,
RPL30, RPL31, RPL35A, RPL37A, RPL4, RPL5, RPL6, RPL7, RPL7A, RPL8, RPLP0, RPLP1, RPN1, RPN2, RPS10, RPS11, RPS12, RPS13, RPS14, RPS15A, RPS16, RPS18, RPS19, RPS2, RPS20,
RPS21, RPS23, RPS24, RPS25, RPS26, RPS27, RPS28, RPS29, RPS3, RPS3A, RPS4X, RPS5, RPS6, RPS6KA1, RPS6KA2, RPS6KA3, RPS6KA4, RPS6KA6, RPS7, RPS8, RPS9, RPSA, RRBP1, RUVBL1, RUVBL2,
S100A8, S100A9, SACK1A, SEC16A, SERBP1, SF3A1, SF3B1, SF3B2, SF3B3, SF3B4, SFPQ, SGPL1, SHC1, SHKBP1, SIK2, SIK3, SIPA1L1, SIPA1L2, SIPA1L3, SLK, SMC1A, SMC3, SMC4, SNRNP200, SNRPD2,
SNRPD3, SNX18, SORBS1, SPEG, SPICE1, SPR, SPTAN1, SPTBN1, SQSTM1, SRC, SRP14, SRP9, SRPK1, SRRM2, SSB, SSX2IP, STAU1, STK10, STK16, STK3, STK4, STRAP, STXBP4, SUB1, SURF4,
SYK, SYNCRIP, TANK, TAOK1, TAOK3, TBK1, TCHP, TCP1, TEC, TESK2, TFG, TGFBR1, TGM3, TJP1, TJP2, TMED10, TMED2, TMED9, TMEM94, TMX1, TNFRSF14, TNIK, TNK1, TNK2, TNPO1,
TNRC6B, TP53BP1, TP53BP2, TPR, TRAF2, TRIM28, TRIM41, TTN, TUBA1B, TUBA1C, TUBA4A, TUBB, TUBB4B, TXLNA, TYK2, UBA52, UBC, UBD, UBR5, ULK3, UPF1, USP10, USP54, VCP, WEE1,
XPO1, XRCC6, YBEY, YBX1, YES1, YWHAE, YWHAG, YWHAQ, YWHAZ
